GO term: response to water
Species: Arabidopsis thaliana
Database: Gene Ontology annotations
Description: Any process that results in a change in state or activity of a cell or an organism (in terms of movement, secretion, enzyme production, gene expression, etc.) as a result of a stimulus reflecting the presence, absence, or concentration of water.
Identifier: GO:0009415
Synonyms: response to water stimulus
Parent terms: is a response to acid chemical; is a response to abiotic stimulus; is a response to oxygen-containing compound
Child terms with annotated genes: response to humidity (6); response to flooding (6); response to water deprivation (458); cellular response to water stimulus (45)
Aspect: biological process
Further genes annotated only to more specific terms: 460
Evidence codes: IEA electronic annotation; IMP mutant phenotype

Genes annotated directly (2):
- AT1G36060 (Integrase-type DNA-binding superfamily protein): acts upstream of or within, IMP PMID:24177687
- AT4G28300 (formin-like protein (DUF1421)): acts upstream of or within, IMP PMID:34233164

Genes annotated directly: involved in, IEA (9):
- AT4G38410 (Dehydrin family protein)
- AT4G39130 (Dehydrin family protein)
- COR47 (cold-regulated 47)
- ERD10 (Dehydrin family protein)
- ERD14 (Dehydrin family protein)
- LEA (dehydrin LEA)
- LTI30 (dehydrin family protein)
- RAB18
- XERO1 (dehydrin xero 1)

Shown not to apply (1):
- WAV2 (alpha/beta-Hydrolases superfamily protein): involved in, IMP PMID:12447533
